sulfanilamide
Homo sapiens, DSigDB

Evidence: PubChem bioassay activity

Targets (1):
- CYP19A1 (cytochrome P450 family 19 subfamily A member 1)
